Organism: Homo sapiens
Source: miEAA, miRPathDB KEGG mature

microRNAs (67):
- hsa-miR-155-5p
- hsa-miR-224-5p
- hsa-miR-139-5p
- hsa-miR-143-3p
- hsa-miR-598-3p
- hsa-miR-448
- hsa-miR-214-3p
- hsa-miR-503-5p
- hsa-miR-138-5p
- hsa-miR-497-5p
- hsa-miR-133a-3p
- hsa-miR-6772-5p
- hsa-miR-2861
- hsa-miR-574-3p
- hsa-miR-124-3p
- hsa-miR-378a-3p
- hsa-miR-29b-3p
- hsa-miR-483-3p
- hsa-miR-378d
- hsa-miR-3665
- hsa-miR-29a-3p
- hsa-miR-125a-5p
- hsa-miR-1268a
- hsa-miR-34a-5p
- hsa-miR-5572
- hsa-miR-145-5p
- hsa-miR-378f
- hsa-miR-203a-3p
- hsa-miR-378e
- hsa-miR-101-3p
- hsa-miR-7-5p
- hsa-miR-184
- hsa-miR-378i
- hsa-miR-422a
- hsa-miR-6786-3p
- hsa-miR-1-3p
- hsa-miR-185-5p
- hsa-miR-206
- hsa-miR-3134
- hsa-miR-133b
- hsa-miR-126-3p
- hsa-miR-378h
- hsa-miR-203a-5p
- hsa-miR-1268b
- hsa-miR-34a-3p
- hsa-miR-487b-3p
- hsa-miR-132-3p
- hsa-miR-450a-2-3p
- hsa-miR-146b-5p
- hsa-miR-708-3p
- hsa-miR-7-1-3p
- hsa-miR-4643
- hsa-miR-4260
- hsa-miR-19a-3p
- hsa-miR-200b-3p
- hsa-miR-199a-3p
- hsa-miR-326
- hsa-miR-200c-3p
- hsa-miR-378b
- hsa-miR-9-3p
- hsa-miR-718
- hsa-miR-152-3p
- hsa-miR-585-3p
- hsa-miR-29c-3p
- hsa-miR-142-5p
- hsa-miR-140-5p
- hsa-miR-520g-5p

microRNA set: Rap1 signaling pathway
